Organism: Mus musculus
Source: Rat Genome Database disease ontology annotations
Evidence codes: IAGP association of genotype and phenotype

Genes annotated directly: IAGP from MouseDO (4):
Tph2, Hap1, Morc1, Disc1

Further genes annotated to more specific terms (3):
- Tph1 (tryptophan hydroxylase 1)
- Gabrd (gamma-aminobutyric acid (GABA) A receptor, subunit delta)
- Il10 (interleukin 10)

Disease: melancholic depression
A major depressive disorder characterized by near-complete absence of pleasure.
Identifier: DOID:1595
Synonyms: clinical depression; endogenous depression; major depressive disorder with melancholic features; melancholia; melancholias
Parent terms: is a major depressive disorder
Child terms with annotated genes: postpartum depression (3)
